Organism: Caenorhabditis elegans
Source: Alliance of Genome Resources disease annotations
Evidence codes: IEA electronic annotation

Associated genes (8):
- bag-1 (BAG family molecular chaperone regulator 1): marker via orthology, IEA based on Bag1 (Rno)
- cah-6 (Carbonic anhydrase): marker via orthology, IEA based on Ca3 (Rno)
- rgs-10 (Regulator of G-protein signaling rgs-10): marker via orthology, IEA based on Rgs4 (Rno)
- rgs-11 (Regulator of G-protein signaling rgs-11): marker via orthology, IEA based on Rgs4 (Rno)
- rgs-7 (C2 domain-containing protein;RGS domain-containing protein;Regulator of G-protein signaling rgs-7): marker via orthology, IEA based on Rgs4 (Rno)
- sox-2 (HMG box domain-containing protein;Transcription factor sox-2): marker via orthology, IEA based on Sox2 (Rno)
- src-1 (Tyrosine protein-kinase src-1): marker via orthology, IEA based on Src (Rno)
- src-2 (Tyrosine protein-kinase src-2): marker via orthology, IEA based on Src (Rno)

Further genes annotated to more specific terms (93):
lmp-1, zmp-2, srp-2, let-363, clc-5, clp-4, W08F4.3, clp-3, cca-1, F59F5.3, fubl-2, egl-19, hyl-1, drag-1, gsk-3, zmp-3, Y73B6BL.289, myo-2, clp-1, ifa-3, vglu-2, cki-1, blos-2, rpsa-1, ctl-2,
K03B8.6, skp-1, irk-2, gpx-4, zig-10, ocr-1, clp-7, ran-2, exc-7, shw-3, csp-3, ced-3, gpx-5, nmat-2, Y38H6C.8, myo-1, egl-36, unc-54, kars-1, jun-1, cri-2, srp-7, C32D5.12, osm-9, nlg-1,
fubl-4, shw-1, gpx-3, nmat-1, vglu-3, npr-24, tol-1, srp-8, nmr-2, npp-9, sod-5, sod-1, cki-2, cat-4, egl-15, hmg-1.2, ifa-1, eat-4, fubl-1, kpc-1, M106.7, ctl-1, dbn-1, mua-6, irk-3,
ran-1, ver-1, pcn-1, ocr-4, lmp-2, lrp-2, fubl-3, ctl-3, dyc-1, clec-86, qars-1, srp-6, hyl-2, nmr-1, clp-6, myo-5, cav-1, myo-3

Disease: lesion of sciatic nerve
Identifier: DOID:12528
Synonyms: sciatic nerve lesion; sciatic nerve lesions
Parent terms: is a mononeuritis of lower limb
Child terms with annotated genes: sciatic neuropathy (93)
